temporal lobe epilepsy
Xenopus laevis, Alliance of Genome Resources disease annotations

A focal epilepsy that is characterized by recurrent, unprovoked focal seizures that originate in the temporal lobe of the brain and last about one or two minutes.

Identifier: DOID:3328
Synonyms: childhood benign psychomotor epilepsy; familial temporal epilepsy; familial temporal lobe epilepsy; lateral temporal epilepsy; temporal lobe epilepsies; TLE
Parent terms: is a focal epilepsy
Child terms with annotated genes: familial temporal lobe epilepsy 1 (2); familial temporal lobe epilepsy 7 (1); familial temporal lobe epilepsy 5 (2); familial temporal lobe epilepsy 8 (2)
Evidence codes: IEA electronic annotation

Associated genes (45):
- hdac2.S (histone deacetylase 2 S homeolog): marker via orthology, IEA based on HDAC2 (Hsa)
- grik5.S (glutamate receptor, ionotropic, kainate 5 S homeolog): marker via orthology, IEA based on GRIK5 (Hsa)
- ywhaq.L (tyrosine 3-monooxygenase/tryptophan 5-monooxygenase activation protein theta L homeolog): marker via orthology, IEA based on YWHAQ (Hsa)
- foxo3.S (forkhead box O3 S homeolog): marker via orthology, IEA based on FOXO3 (Hsa)
- casp2.S (caspase 2 S homeolog): marker via orthology, IEA based on CASP2 (Hsa)
- mmp9.S (matrix metallopeptidase 9 gene 1 S homeolog): marker via orthology, IEA based on MMP9 (Hsa)
- mmp9.2.L (matrix metallopeptidase 9 gene 2 L homeolog): marker via orthology, IEA based on MMP9 (Hsa)
- npy.S (neuropeptide Y S homeolog): implicated via orthology, IEA based on NPY (Hsa)
- glul.S (glutamate-ammonia ligase S homeolog): marker via orthology, IEA based on GLUL (Hsa)
- npy.L (neuropeptide Y L homeolog): implicated via orthology, IEA based on NPY (Hsa)
- dcx.L (doublecortin L homeolog): marker via orthology, IEA based on DCX (Hsa)
- mapt.L (microtubule associated protein tau L homeolog): implicated via orthology, IEA based on MAPT (Hsa)
- npy2rl.S (neuropeptide Y receptor Y2 like S homeolog): marker via orthology, IEA based on NPY2R (Hsa)
- dcx.S (doublecortin S homeolog): marker via orthology, IEA based on DCX (Hsa)
- cyfip1.S (cytoplasmic FMR1 interacting protein 1 S homeolog): marker via orthology, IEA based on CYFIP1 (Hsa)
- grik5.L (glutamate receptor, ionotropic, kainate 5 L homeolog): marker via orthology, IEA based on GRIK5 (Hsa)
- reln.L (reelin L homeolog): marker via orthology, IEA based on RELN (Hsa)
- napa.L (NSF attachment protein alpha L homeolog): marker via orthology, IEA based on NAPA (Hsa)
- mapt.S (microtubule associated protein tau S homeolog): implicated via orthology, IEA based on MAPT (Hsa)
- kcnab1.S (potassium channel, voltage gated subfamily A regulatory beta subunit 1 S homeolog): implicated via orthology, IEA based on KCNAB1 (Hsa)
- grin2b.L (glutamate receptor, ionotropic, N-methyl D-aspartate 2B L homeolog): marker via orthology, IEA based on GRIN2B (Hsa)
- hdac2.L (histone deacetylase 2 L homeolog): marker via orthology, IEA based on HDAC2 (Hsa)
- ywhaq.S (tyrosine 3-monooxygenase/tryptophan 5-monooxygenase activation protein theta S homeolog): marker via orthology, IEA based on YWHAQ (Hsa)
- glul.L (glutamate-ammonia ligase L homeolog): marker via orthology, IEA based on GLUL (Hsa)
- npy2r.S (neuropeptide Y receptor Y2 S homeolog): marker via orthology, IEA based on NPY2R (Hsa)
- ywhaz.S (tyrosine 3-monooxygenase/tryptophan 5-monooxygenase activation protein zeta S homeolog): marker via orthology, IEA based on YWHAZ (Hsa)
- kcnab1.L (potassium channel, voltage gated subfamily A regulatory beta subunit 1 L homeolog): implicated via orthology, IEA based on KCNAB1 (Hsa)
- npy2r.L (neuropeptide Y receptor Y2 L homeolog): marker via orthology, IEA based on NPY2R (Hsa)
- dtnbp1.L (dystrobrevin binding protein 1 L homeolog): marker via orthology, IEA based on DTNBP1 (Hsa)
- ywhaz.L (tyrosine 3-monooxygenase/tryptophan 5-monooxygenase activation protein zeta L homeolog): marker via orthology, IEA based on YWHAZ (Hsa)
- rasgrf1.S (Ras protein specific guanine nucleotide releasing factor 1 S homeolog): marker via orthology, IEA based on RASGRF1 (Hsa)
- hcn1.S (hyperpolarization activated cyclic nucleotide gated potassium channel 1 S homeolog): marker via orthology, IEA based on HCN1 (Hsa)
- mmp9.2.S (matrix metallopeptidase 9 gene 2 S homeolog): marker via orthology, IEA based on MMP9 (Hsa)
- slc6a1.S (solute carrier family 6 (neurotransmitter transporter), member 1 S homeolog): marker via orthology, IEA based on SLC6A1 (Hsa)
- dtnbp1.S (dystrobrevin binding protein 1 S homeolog): marker via orthology, IEA based on DTNBP1 (Hsa)
- adk.S (adenosine kinase S homeolog): marker via orthology, IEA based on ADK (Hsa)
- shh.L (sonic hedgehog L homeolog): marker via orthology, IEA based on SHH (Hsa)
- cyfip1.L (cytoplasmic FMR1 interacting protein 1 L homeolog): marker via orthology, IEA based on CYFIP1 (Hsa)
- hcn1.L (hyperpolarization activated cyclic nucleotide gated potassium channel 1 L homeolog): marker via orthology, IEA based on HCN1 (Hsa)
- casp2.L (caspase 2 L homeolog): marker via orthology, IEA based on CASP2 (Hsa)
- aqp4.L (aquaporin 4 L homeolog): implicated via orthology, IEA based on AQP4 (Hsa)
- shh.S (sonic hedgehog S homeolog): marker via orthology, IEA based on SHH (Hsa)
- rasgrf1.L (Ras protein specific guanine nucleotide releasing factor 1 L homeolog): marker via orthology, IEA based on RASGRF1 (Hsa)
- foxo3.L (forkhead box O3 L homeolog): marker via orthology, IEA based on FOXO3 (Hsa)
- aqp4.S (aquaporin 4 S homeolog): implicated via orthology, IEA based on AQP4 (Hsa)

Further genes annotated to more specific terms (6):
cpa6.S, gal.2.L, gal.2.S, cpa6.L, lgi1.S, lgi1.L
